protein phosphatase 2A binding (GO:0051721)
Rattus norvegicus, miEAA, GO Annotations indirect mature

microRNAs (26):
- rno-miR-26b-5p
- rno-miR-30b-5p
- rno-miR-19b-3p
- rno-let-7a-5p
- rno-miR-223-3p
- rno-miR-543-5p
- rno-miR-30a-5p
- rno-miR-181a-5p
- rno-miR-129-5p
- rno-miR-16-5p
- rno-miR-378a-5p
- rno-miR-290
- rno-miR-138-5p
- rno-let-7c-5p
- rno-miR-1-3p
- rno-miR-382-5p
- rno-miR-30c-5p
- rno-miR-320-3p
- rno-miR-15b-5p
- rno-miR-34a-5p
- rno-let-7d-3p
- rno-let-7i-5p
- rno-miR-92a-3p
- rno-miR-185-5p
- rno-let-7b-5p
- rno-miR-30e-5p
